Afap1
Mus musculus, miEAA, miRTarBase mature

microRNAs (12):
mmu-miR-1195, mmu-miR-181a-5p, mmu-miR-223-3p, mmu-miR-298-5p, mmu-miR-3082-5p, mmu-miR-3089-5p, mmu-miR-30e-5p, mmu-miR-665-3p, mmu-miR-709, mmu-miR-759, mmu-miR-7b-5p, mmu-miR-804
